# Endoplasmic reticulum-Golgi intermediate compartment

Organism: Homo sapiens
Source: Enrichr library Jensen COMPARTMENTS
Set type: proteins located in a subcellular compartment
Resource: http://compartments.jensenlab.org/

Genes (107):
ANPEP AREG ASPSCR1 ATP2A1 AZIN2 BCAP31 BET1 CA4 CD55 CD59 CHP1 CLN8 CNIH1 CNIH2 CNIH3 CNIH4 COPB1 COPZ2 CSNK1D CTSC CTSZ DCSTAMP DDHD2 DICER1 ECPAS
ERGIC1 ERGIC2 ERGIC3 ERP44 F5 F8 FN1 FOLR1 FTCD GBF1 GJB2 GNPNAT1 GOLGA2 GOLGB1 GORASP1 GOSR2 GRIA1 HMGB1 HSPA5 INPP5B INS IST1 KDELR1 LAMP5 LMAN1
LMAN1L LMAN2 LMAN2L LRPAP1 MAN1A1 MCFD2 MPPE1 MYDGF MYO18A NAT8 NUCB1 NUCB2 P4HB PDIA6 PIEZO1 PROM1 PTPN2 RAB1B RAB2A RAB37 RAB6B RER1 RGMB SCYL1 SEC23B
SEC23IP SERPINA1 SERPINH1 SLC35H1 SPPL3 STK17B STX17 STX5 SURF4 TBC1D20 TGFA TM6SF2 TMED1 TMED10 TMED2 TMED3 TMED5 TMED7 TMED9 TRAPPC12 TRAPPC2 TRAPPC2B UGGT1 UGGT2 VMA12
VMA21 VMA22 VMP1 WHAMM YIF1A YIF1B YKT6
